GO0030971 receptor tyrosine kinase binding
Homo sapiens, miEAA, miRWalk GO mature

microRNAs (67):
hsa-miR-92a-3p, hsa-miR-193b-3p, hsa-miR-29b-3p, hsa-miR-1180-3p, hsa-miR-550a-3p, hsa-miR-155-5p, hsa-miR-423-5p, hsa-miR-26b-5p, hsa-miR-186-5p, hsa-miR-130b-3p, hsa-miR-141-3p, hsa-miR-196b-5p, hsa-miR-93-5p, hsa-miR-222-3p, hsa-miR-1226-3p, hsa-let-7e-5p, hsa-miR-19b-3p, hsa-miR-18a-5p, hsa-miR-99a-5p, hsa-miR-148b-3p, hsa-miR-126-3p, hsa-miR-32-5p, hsa-miR-30a-5p, hsa-miR-200a-3p, hsa-miR-484,
hsa-miR-16-5p, hsa-miR-17-5p, hsa-miR-98-5p, hsa-miR-132-5p, hsa-miR-23b-3p, hsa-miR-96-5p, hsa-miR-324-5p, hsa-miR-218-5p, hsa-miR-183-5p, hsa-miR-130b-5p, hsa-miR-197-3p, hsa-miR-615-3p, hsa-miR-1914-3p, hsa-miR-200c-3p, hsa-miR-744-5p, hsa-miR-30c-2-3p, hsa-miR-133a-3p, hsa-miR-590-3p, hsa-miR-324-3p, hsa-miR-320a-3p, hsa-miR-132-3p, hsa-miR-21-5p, hsa-miR-421, hsa-miR-24-3p, hsa-miR-22-3p,
hsa-miR-149-5p, hsa-miR-330-5p, hsa-miR-34a-5p, hsa-miR-296-3p, hsa-miR-744-3p, hsa-miR-877-5p, hsa-miR-30c-5p, hsa-miR-429, hsa-miR-328-3p, hsa-miR-7-5p, hsa-miR-489-3p, hsa-miR-335-5p, hsa-miR-23a-3p, hsa-miR-200b-3p, hsa-miR-181a-5p, hsa-miR-9-5p, hsa-miR-124-3p
